Neurogenic Muscular Atrophy
Homo sapiens, Enrichr library DisGeNET

Set type: genes associated with a disease
Resource: https://www.disgenet.org

Genes (227):
NDUFAF1, STAC3, RBM28, SUCLG1, USP8, SELENON, CA8, NDUFS6, FLVCR1, PNPT1, AKT1, POMGNT1, MDH2, DCTN1, TPM2, DUX4, TBK1, REEP1, PLEC, CHRNB1, SURF1, NARS2, B4GAT1, SLC7A7, COL2A1,
RXYLT1, TGFB1, MCCC2, SUCLA2, RRM2B, ATP8A2, DHTKD1, NDUFA1, PPARGC1A, SLC52A3, ITGA7, MT-ATP8, NDUFS3, TUBB2B, NDE1, MTM1, MATR3, CITED2, PHYH, TREM2, WNK1, CHCHD10, TARDBP, FKRP, GFPT1,
WRN, PDE8B, PHGDH, ATM, RYR1, SLC52A2, MYH14, POMGNT2, FBXO32, NDUFAF4, NDUFA11, SMCHD1, FUS, PFKM, UBQLN2, ERLIN2, CPT1C, INSR, PEX7, SPRTN, HINT1, AMPD1, IGF1, MYOT, GNAS,
SEPTIN9, NALCN, LIMS2, POMT2, DMD, NEFH, SLC9A6, FRG1, COL6A2, FLNA, TNF, EPHA4, MYBPC1, CTNNB1, TPI1, HEXB, SLC33A1, PRKAR1A, FHL1, KY, TK2, OGDH, GSK3B, WWTR1, AARS1,
AMPD2, INPP5K, VPS13A, ACTA1, SOD1, RETREG1, NDUFS2, NDUFV1, GH1, SLC25A19, TBCD, B3GALNT2, PRPH, TIMMDC1, COL6A3, SLC12A6, COL6A1, LARGE1, AR, OPTN, SCN9A, PSAT1, RNASEH1, VAPB, DHH,
PIK3R2, LMOD3, BMP1, FAM111B, CTNS, PON2, CHMP2B, DGUOK, FOXRED1, NEK1, GYG1, SIL1, FKBP14, B4GALT7, CFAP410, PRKACA, DAO, PFN1, ALDH18A1, PYCR2, PON3, SGCG, POMT1, NDUFAF3, ENTPD1,
CPT1A, VCP, PRX, VMA21, NDUFB3, LMNA, NIPA1, PDE11A, C9orf72, ERBB3, CD59, ERBB4, KIF1A, CHRNE, SFXN4, FBXL4, GLE1, CRPPA, NDUFB9, ADSL, NDUFAF2, UNC13A, SQSTM1, MYMK, PSMB8,
NEU1, MT-TL1, KCNH2, ANG, MECP2, HSPG2, SPTLC1, SLC16A2, TMEM126B, LTBP4, DMPK, ADK, AFG3L2, TNXB, TAF15, PNKP, DARS2, HNRNPA1, DAG1, FKTN, HNRNPA2B1, TRIM63, AIP, B3GALT6, PIP5K1C,
GBE1, TTC19, PIEZO2, EXOSC3, NDUFS1, TTPA, HSPB3, PHKA1, OPA1, GLB1, AIFM1, NDUFAF5, MTRFR, PLP1, NDUFS4, PON1, COL4A1, NDUFV2, ATXN2, NUBPL, POLG, VMA22, CCNF, POMK, VLDLR,
WDR81, FIG4
